Organism: Danio rerio
Source: FishEnrichr library Phenotype GeneRIF Predicted zscore
Set type: genes predicted for the term from their co-expression with genes already linked to it

Genes (55):
dlx5a foxj1a stc1 dpysl3 runx2a dlx4b ebf2 vamp2 olfm1a gnb1a avpr1ab ptmaa map1b drc4 dnaaf4 bbs7 cc2d2a ift88 pdcd4b reep6 robo3 emx3 ttll3 dzip1 ebf3a
ift38 cyp11a1.2 dmrt1 cfap298 daw1 fgf20a hs3st1l2 cetn4 kif17 islr2 cdkl1 hsp90aa1.2 dlx6a p2rx3a fgf5 wnt2ba guca1ab.1 dzip1l edn1 get1 id4 sycp1 opn4.1 haus3 fyna
dpysl2b bbs1 cfap53 gsdf cdc14aa

Gene set: alpha-tubulin acetylation
